Forkhead box O1A messenger RNA (FOXO1 mRNA)
Therapeutic Target Database, literature-reported target

Gene: FOXO1
Synonyms: Forkhead in rhabdomyosarcoma (mRNA); Forkhead box protein O1A (mRNA); Forkhead box protein O1 (mRNA); FOXO1A (mRNA); FKHR (mRNA)
Class: mRNA target
Function: Binds to the insulin response element (IRE) with consensus sequence 5'-TT[G/A]TTTTG-3' and the related Daf-16 family binding element (DBE) with consensus sequence 5'-TT[G/A]TTTAC-3'. Activity suppressed by insulin. Main regulator of redox balance and osteoblast numbers and controls bone mass. Orchestrates the endocrine function of the skeleton in regulating glucose metabolism. Acts synergistically with ATF4 to suppress osteocalcin/BGLAP activity, increasing glucose levels and triggering glucose intolerance and insulin insensitivity. Also suppresses the transcriptional activity of RUNX2, an upstream activator of osteocalcin/BGLAP. In hepatocytes, promotes gluconeogenesis by acting together with PPARGC1A and CEBPA to activate the expression of genes such as IGFBP1, G6PC and PCK1. Important regulator of cell death acting downstream of CDK1, PKB/AKT1 and STK4/MST1. Promotes neural cell death. Mediates insulin action on adipose tissue. Regulates the expression of adipogenic genes such as PPARG during preadipocyte differentiation and, adipocyte size and adipose tissue-specific gene expression in response to excessive calorie intake. Regulates the transcriptional activity of GADD45A and repair of nitric oxide-damaged DNA in beta-cells. Required for the autophagic cell death induction in response to starvation or oxidative stress in a transcription-independent manner. Mediates the function of MLIP in cardiomyocytes hypertrophy and cardiac remodeling. Transcription factor that is the main target of insulin signaling and regulates metabolic homeostasis in response to oxidative stress.

Drugs by highest clinical status
Investigative: ISIS 188780; ISIS 188763; ISIS 188761; ISIS 188778; ISIS 188782; ISIS 188781; ISIS 188759; ISIS 188757; ISIS 188755
